# DLX5 (distal-less homeobox 5)

Organism: Homo sapiens
Source: ChEA3 tissue library, upper GI
Content: genes co-expressed with the factor in samples of this tissue

Co-expressed genes (300):
TUBB2B, CHRNA7, RPL17P20, RP11-403N16.5, EIF4A2P3, GNAQP1, NICOL1, AC011742.3, UCHL1, MLLT11, SNRPGP14, AC000374.1, NOL4L, FAM131B, ELAVL3, RP13-685P2.7, RAB6B, MARCKSL1, CT45A10, CT45A5, TUBA1A, BEX2, PRPH, RAP1GDS1, RAMP1,
RTN1, MTND4P32, SYT1, TAGLN3, ASCL1, CHN1, BICD1, NXF2, GAP43, PHOX2B, STMN4, RP11-369K16.1, SCG5, DCX, RAB3A, TUBB3, FAM76A, MAB21L1, STMN2, ANK2, NUDT10, CHRNB4, MT3, ELAVL4, RP3-403A15.5,
SH3GL2, ENO2, NOL4, RTN3, PCSK1N, BEX1, ASPDH, CHRNA3, SHISA4, CRMP1, GNAO1, RAB3C, CALM2, ECEL1P1, DLX6, MYEF2, FGF13, NCOA7, GPR19, GDAP1L1, CTD-2061E19.1, HAND2, OOEP, INA, FNBP1L,
QDPR, KCNQ5, STXBP5L, PIRT, PODXL2, HOXD4, CDK15, TMEM59L, DPYSL3, TMSB10, CD200, TUBB2A, CAMKV, ATP6V1G1, RPL31P49, MAPT, NNAT, NXF2B, DPYSL2, DYNC1I2, SCOC, GNG3, STMN1, DIRAS2, CNTNAP4,
DLL3, NPM1P43, LXN, SPMIP8, CXXC4, KIF21A, KIF5A, TLE6, COMTD1, CYFIP2, L1CAM, ATP6V1G2, ARG2, PHOX2A, CTNNA2, SNAP25, CH17-13I23.1, PAFAH1B3, OLFM1, CRIP2, DERL3, PRPSAP1, CTTNBP2, CLASP2, DLGAP2,
DLG2, STXBP1, SEPTIN6, HMX2, FAXC, CYP2R1, NELL2, SLC25A4, SCG2, SLC5A7, SCG3, ANTKMT, GPR22, PLPPR5, TMEM178B, APLP1, MAP1B, KCNIP4, NLGN3, DTD1, F7, PKIA, NSG1, BEX4, RP11-468N14.11,
DUSP18, SLC7A4, GRK3, CELF4, RNASEK-C17orf49, DLX2, EFNA3, CNTNAP2, RP11-1264N5.1, JAKMIP1, GET1, FMN2, NDUFB6, SRP14, RAB33A, SGIP1, CALM1, C9orf43, PCDH8, SCRG1, ADGRG7, RP11-58K22.2, KIAA0930, MIF, GAL,
CTD-3145H4.1, ZNF580, LURAP1, ZMIZ1, H3-3A, MAP2, RP11-611L7.2, CBLN1, CADM1, VAMP2, FBP1, RPP25L, JPH4, APC2, TAC3, OLFM2, ACAT2, ANKRD29, HDAC2, GPRIN1, CHGB, OR1AB1P, EIF1B, SCN3B, SYT11,
CCDC112, PAK5, ETFB, SYNGR3, ATP6V0B, DUSP26, CCDC81, BUB3, ASTN1, ATP1A3, PTMA, MYT1, SCCPDH, RTN4, HOXD3, SLC10A4, ATCAY, CRABP1, ARL3, FAIM2, TAF1L, DPYSL5, CCDC82, TBPL2, FSCN3,
SNRPN, ATL1, SOX4, SHTN1, AC138517.4, RIMBP2, UBE2V2, LRRC38, CR392000.1, FXYD7, BRSK2, WDR13, COX5B, MYT1L, NDRG4, PPP2CA, MCRIP1, DCTN2, RHOU, DSCAM, VSTM2L, PPM1J, JPT1, TRAPPC4, CHMP2A,
SCN3A, FIMP1, TSPAN7, SCAMP5, UQCR11, TAFA2, CADM2, CFAP20, CLIP3, SKP1, HSBP1, CACNB3, TBPL1, PCDHA14, PTPMT1, RPAIN, PTPRO, CD40, SSBP3, RIIAD1, UNC79, PRMT1, DYNLT1, TM6SF2, ABCC13,
TCEAL5, PGLS, RUNDC3B, RPL21P47, ECE2, BNIP3, AKR1B1P7, RP11-351O1.3, KCTD6, AP3B2, KIF3C, CPNE8, CACNG4, KIF1A, ZNF704, PSMD8, NPDC1, ARHGDIG, CAMTA1, CPLANE1, RP1-309K20.6, RPL17P49, CPNE2, TCEAL2, BTBD8
